Cell type: Myeloid cell, Airway
Species: Homo sapiens
Database: CellMarker 2.0
Cell Ontology: CL:0000763
Papers: Longitudinal profiling of respiratory and systemic immune responses reveals myeloid cell-driven lung inflammation in severe COVID-19. Immunity 2021 (PMID 33765436)
Tissue: Airway
Condition: normal

Marker genes (4):
- CD68 (CD68 molecule): experiment (PMID 33765436)
- CD163 (CD163 molecule): experiment (PMID 33765436)
- CD14 (CD14 molecule): experiment (PMID 33765436)
- FCGR3A (Fc gamma receptor IIIa): experiment (PMID 33765436)
